Organism: Homo sapiens
Source: Alliance of Genome Resources disease annotations
Evidence codes: IAGP association of genotype and phenotype; IEA electronic annotation

Associated genes (1):
- CACNA1A (calcium voltage-gated channel subunit alpha1 A): implicated, IAGP PMID:14530926; IAGP | implicated via orthology, IEA based on Cacna1a (Mmu)

Disease: episodic ataxia type 2
An episodic ataxia that is characterized by periodic ataxia and nystagmus, and has material basis in autosomal dominant inheritance of mutation in the calcium channel gene CACNA1A.
Identifier: DOID:0050990
Synonyms: acetazolamide-responsive episodic ataxia syndrome; Acetazolamide-Responsive Hereditary Paroxysmal Cerebellar Ataxia; APCA; Ataxia, Familial Paroxysmal; CAPA; Cerebellar ataxia, paroxysmal, Acetazolamide-responsive
Parent terms: is a episodic ataxia; is a pathologic nystagmus
